Cell type: Gamma delta(γδ) T cell, Skin
Species: Mus musculus
Database: CellMarker 2.0
Cell Ontology: CL:0000798
Papers: Cutaneous Immune Cell-Microbiota Interactions Are Controlled by Epidermal JunB/AP-1. Cell reports 2019 (PMID 31644908) | Skin-resident innate lymphoid cells converge on a pathogenic effector state. Nature 2021 (PMID 33536623)
Tissue: Skin
Condition: normal

Marker genes (4):
- Cd3d (CD3 antigen, delta polypeptide): experiment (PMID 33536623)
- Cd3e (CD3 antigen, epsilon polypeptide): reported as CD3; experiment (PMID 31644908)
- Ptprc (protein tyrosine phosphatase receptor type C): experiment (PMID 31644908)
- Trgc2 (T cell receptor gamma, constant 2): experiment (PMID 33536623)
